GO term: response to stress
Species: Escherichia coli K-12
Database: Gene Ontology annotations
Description: Any process that results in a change in state or activity of a cell or an organism (in terms of movement, secretion, enzyme production, gene expression, etc.) as a result of a disturbance in organismal or cellular homeostasis, usually, but not necessarily, exogenous (e.g. temperature, humidity, ionizing radiation).
Identifier: GO:0006950
Parent terms: is a response to stimulus
Child terms with annotated genes: response to hypoxia (1); defense response (24); response to osmotic stress (41); response to oxidative stress (108); phage shock (4); response to heat (70); response to cold (20); cellular response to stress (423); response to anoxia (2); response to topologically incorrect protein (2); response to starvation (53); response to nitrosative stress (3); response to hydrostatic pressure (1); stress response to metal ion (15); stress response to acid chemical (12)
Aspect: biological process
Further genes annotated only to more specific terms: 582
Evidence codes: IBA biological aspect of ancestor; IDA direct assay; IEA electronic annotation; IEP expression pattern; IGI genetic interaction; IMP mutant phenotype

Genes annotated directly (20):
- uspG (universal stress protein G): acts upstream of or within, IEP PMID:12071968
- yigL (phosphosugar phosphatase YigL): acts upstream of or within, IGI with EcoCyc:EG10702 PMID:23582330; IMP PMID:23873911
- lpxL (lauroyl acyltransferase): acts upstream of or within, IMP PMID:15720549
- otsA (trehalose-6-phosphate synthase): involved in, IMP PMID:16000787
- ftsP (cell division protein FtsP): acts upstream of or within, IMP PMID:17766410
- hicB (antitoxin of the HicA-HicB toxin-antitoxin system/ DNA-binding transcriptional repressor HicB): acts upstream of or within, IGI with rpoE PMID:17172327
- bhsA (DUF1471 domain-containing multiple stress resistance outer membrane protein BhsA): acts upstream of or within, IMP PMID:17293424 | involved in, IBA
- srkA (stress response kinase A): acts upstream of or within, IMP PMID:23416055
- grcA (stress-induced alternate pyruvate formate-lyase subunit): acts upstream of or within, IEP PMID:19282968; IMP PMID:19282968
- ybaB (putative nucleoid-associated protein YbaB): acts upstream of or within, IEP PMID:12900013
- rnr (RNase R): acts upstream of or within, IEP PMID:16135521
- hscC (chaperone protein HscC): acts upstream of or within, IMP PMID:12183460
- rseA (anti-sigma-E factor RseA): acts upstream of or within, IDA PMID:10500101 | involved in, IEA
- rpoS (RNA polymerase sigma factor RpoS): acts upstream of or within, IDA PMID:21398637
- cpxP (periplasmic protein CpxP): acts upstream of or within, IDA PMID:9473036
- sspA (stringent starvation protein A): acts upstream of or within, IMP PMID:15819627
- dps (DNA protection during starvation protein): acts upstream of or within, IMP PMID:25602917
- pqiA (intermembrane transport protein PqiA): acts upstream of or within, IEP PMID:7751275
- uspE (universal stress protein E): acts upstream of or within, IEP PMID:11849540
- dosC (diguanylate cyclase DosC): acts upstream of or within, IEP PMID:17010156

Genes annotated directly: involved in, IEA (7):
- blc (outer membrane lipocalin protein)
- mazG (nucleoside triphosphate pyrophosphohydrolase)
- mutY (adenine DNA glycosylase)
- pykF (pyruvate kinase 1)
- rpoE (RNA polymerase sigma factor RpoE)
- uvrB (UvrABC excision nuclease subunit B)
- yggI (protein YggI)

Genes annotated directly: involved in, IBA (15):
mprA bsmA yahO rclB ybiJ yjfY uspA yjfN yhcN uspD ydgH mcbA uspC slyA marR
